PDGFRL
Homo sapiens, miEAA, NPInter mature

microRNAs (15):
- hsa-miR-1271-3p
- hsa-miR-155-3p
- hsa-miR-200b-5p
- hsa-miR-200c-3p
- hsa-miR-216a-3p
- hsa-miR-25-3p
- hsa-miR-301a-3p
- hsa-miR-301b-3p
- hsa-miR-370-3p
- hsa-miR-376a-3p
- hsa-miR-376b-3p
- hsa-miR-409-5p
- hsa-miR-429
- hsa-miR-6893-3p
- hsa-miR-96-5p
